Organism: Homo sapiens
Source: Probes & Drugs

Targets (8):
- HTR1D (5-hydroxytryptamine receptor 1D): biochemical pActivity 5.96
- HTR5A (5-hydroxytryptamine receptor 5A): biochemical pActivity 8.8
- HTR7 (5-hydroxytryptamine receptor 7): biochemical pActivity 8.22
- HTR3A (5-hydroxytryptamine receptor 3A): biochemical pActivity 5.97
- HTR1A (5-hydroxytryptamine receptor 1A): biochemical pActivity 7.02
- HTR2A (5-hydroxytryptamine receptor 2A): biochemical pActivity 6.59
- HTR6 (5-hydroxytryptamine receptor 6): biochemical pActivity 5.99
- HTR2C (5-hydroxytryptamine receptor 2C): biochemical pActivity 7.26

Compound: PD119511
